Organism: Homo sapiens
Source: DIANA-TarBase v9 (part 2 of 2)

Targets supported by HITS-CLIP, continued:
GPC2, CCDC25, EPHA7, SOS2, H2BC17, RNFT1, SBF2, PCDH18, ENSG00000250349, LMO7, DAAM1, MAP3K3, THAP2, ARHGAP32, KLF7, ATAD2, SETBP1, EPN1, SOS1, CSMD1, NTN4, ANXA1, SPOCK3, NOTCH4, SUSD6,
MAMDC2, ATG2B, RBM17, SYNJ2BP-COX16, APEX2, MAPT, RIMOC1, EFEMP2, ZNF416, TFR2, CDH2, HTR1E, RHOBTB3, USP53, C8orf34, TTBK2, CLVS2, CDH20, ATP1B3, NUP107, KIF3A, ZNF277, IDI1, ASCC1, DDHD2,
MAN1A2, MYO1D, PCDHA9, RABGAP1, ELAC2, IPPK, POT1, TAC1, NCAPH2, CTNND1, HECW1, PPP1R7, RPA2, RBM33, HOXC13, TNIK, LAMA2, PKIA, APOO, HIVEP3, OXR1, GCA, KARS1, GEM, ZC3H8,
EXOC2, CASK, KCNMB4, NUCB1, EXOC6, FKBP9, TRAPPC4, NAA60, ZNF880, BCAN, GUCY1A1, CNTN1, ATPAF1, MCF2L, CLSTN1, HERC4, CTU2, GSN, STK16, PTK2B, MAST1, HEY1, RFX6, CALCOCO1, ENSG00000268173,
CYLD, TSC22D3, CXXC5, EFCAB7, NAALAD2, BAG2, VTA1, EHD3, GFOD1, CDC42EP4, GK5, LNPK, CST3, BAMBI, ZNF606, ENSG00000289697, NFE2L2, ESYT2, APOH, RAB8B, TMEM63B, PSD3, RNF223, LOXL2, PAM,
SRGAP3, SOX11, TRAM1L1, CDC25A, DCN, ZNF554, B3GLCT, PRMT6, METTL5, MCF2, MARK2, GABARAPL2, GOLT1B, GPRASP3, ENSG00000260272, CIT, PRKAR1A, KLF8, DLG4, CMTM7, FANCA, SUDS3, PGM3, DDX50, PBX3,
ADAMTS14, BRD3, TMEM132B, DNAJC11, TRAK2, KCTD20, C3orf70, LBHD1, CHD2, TANC1, DNAJC18, EIF4EBP1, CAND2, ARHGEF7, B3GAT1, TAF1B, SVEP1, ILDR1, RNF130, CASTOR2, NEK4, DZIP3, ANKRD18B, EML5, RAB33B,
MOB4, ENSG00000290230, BICDL1, TNR, EFTUD2, PHLPP1, CNPY2, ENSG00000263620, DNAJC3, CNNM2, ATP5PF, NOP9, SHKBP1, OSBPL11, SPATS2L, ASF1A, WNT5A, PI4K2A, CDK18, PI16, FKBP14, SMC3, CCAR1, GOLM1, CNR1,
DCAF16, ENSG00000267561, PSMC6, PSAP, ZSCAN2, NYAP2, GMPPA, PAK2, KDM5A, ZNF559-ZNF177, SPRED1, HELLS, SLC30A4, HDAC9, SOCS2, FBXL4, SMARCE1, DACH1, SLC36A4, PTPRN2, SLCO4A1, KBTBD11, GSPT2, NDST3, CDK17,
CYRIA, SMC5, GNL1, LUC7L2, TMEM144, STRADB, TIMP2, CSNK1A1L, LSM8, RAB10, MTMR3, PITPNM3, ENSG00000264058, TLCD4-RWDD3, KIAA1217, SPOPL, CP, NFATC3, SYNPO2, SLC25A37, ZNF585B, MAGEF1, KBTBD11-OT1, KCTD2, MTERF3,
CHM, PHLDA3, POP4, TTC12, GPT2, RAB3C, TRIQK, PTPRR, RNF10, C4orf54, BOD1L1, PNP, ENSG00000196826, ABTB1, UQCC1, METTL3, PPP2R3A, DTNA, MTSS2, GSR, TRAM1, PCDHA8, SLC30A6, HDAC5, COL7A1,
PHLPP2, FOSB, TRIOBP, PKM, GUCY1A2, CEP126, SELENOW, DGKE, PIAS1, TMEM178A, BCL6, STON2, TSHZ2, OSBPL3, RTEL1, PTP4A2, AXIN1, AVL9, GAD2, RSBN1, AP1B1, CENPH, SLC35A3, EGR4, TRIM37,
NKX6-1, PALLD, A2M, RCOR1, ENSG00000267261, ACVR1, WDR1, AOX1, ST8SIA4, GPSM2, RCHY1, KNTC1, PMF1-BGLAP, ENSG00000284057, MAP7D1, INTS9, BRF2, ELOVL2, CARMIL1, SIMC1, SULF1, PNN, STK17B, TGIF2-RAB5IF, ADAMTS9,
DNAJC21, PTPN1, CALY, IRX2, CCDC85A, FAM76A, NFKB2, ECI2, GNE, RPS15, GLDN, REV1, ZSWIM6, SFXN1, STXBP5L, NAA30, CDC42BPA, PARD3, GREM1, DNM1L, AKAP12, ZC3H7B, KBTBD3, GYPC, SNAP91,
TMOD1, TNKS2, KIAA0232, GPR183, MICU1, CTSC, CNNM3, SOX9, ZSWIM8, CCDC138, LAMB1, SIX4, LRCH2, RAB6B, PTPN14, CORO1C, UBXN7, MSL1, EYA4, SNX10, PROX1, C19orf53, AIMP2, PRRG1, SULT4A1,
RNF103, NAP1L5, COLEC12, MOGS, CPSF2, PRKCE, TMEM242, KLHDC2, RRBP1, ENSG00000285330, AGAP5, FBXL17, PDE7A, NOG, ZZEF1, MALT1, GZF1, RIMKLB, KPNA1, ATG10, ENSG00000289517, LRBA, SNX13, EYA3, ALG9,
NUAK2, ENSG00000283321, CLK1, DEK, CLK3, NFX1, LY75-CD302, ADORA1, BCL11B, PIGT, NOP14, SLC35G2, DDX52, GAREM1, PLEKHA2, CSNK1E, ANKRD26, PHACTR3, RBM5, HNRNPLL, SH3BGRL, PPARA, RAD50, PLEKHB1, ZNF143,
SLC35B4, ZNF891, SCN3A, C1GALT1C1, PAPPA, SCO2, TMX4, CFH, SLCO1C1, INTU, GPC4, ARF6, NELL2, VPS13A, C1QL3, APOB, GABRB3, PHYHIP, ERLIN1, RAB3GAP1, FAABTP, TEX10, ID4, MORC3, SYNJ2BP,
SRSF8, C1QL2, DNMT3A, PREX1, EIF4ENIF1, TRNP1, NAP1L3, DSP, SDCBP, PYGO1, TARS3, DMTF1, SLIT2, TGFA, CCT2, PLEKHG3, TENM1, NEK6, MPPED1, CKAP2, IFT81, APBB3, RIMBP2, CRTAP, ZFP14,
SMARCD1, CSRP1, KIAA0040, FRMD8, DNER, NDRG2, RTKN, ADNP2, SYF2, KLHL20, RPL26, ARHGEF17, BPNT1, ZCCHC10, COQ6, RTN4IP1, ANKFY1, MINDY1, LYRM7, RSL1D1, RLIG1, TRIM67, USP9X, ZNF18, CEND1,
PAK1IP1, UBE2G1, RBM47, URI1, CPSF6, IRF9, MTARC2, FBXO34, AHI1, NACC2, MARCHF7, ZNF180, NCOA7, RAB5C, TMTC3, PGR, RNF169, BAG3, DNAAF2, CYCS, EPHA4, ENSG00000285932, TMOD3, ASB7, KAT2A,
PRKAR1B, KIDINS220, TLK1, FBXO42, TEX2, BCL9, EID1, PSMA1, MAMLD1, ZXDC, ID3, KLHL18, RTTN, LAP3, MT1E, FBLN1, CEMIP2, ZNF175, TCEAL4, RAB11B, PRKCSH, PLCH1, SRP72, TMEM200C, LINGO2,
NADK2, NFYA, TMX2-CTNND1, TP53BP2, SMG9, PSMC2, TIMM17A, IFT88, DENND1B, BCL7A, FGL2, SREBF2, SPEG, FOCAD, SRRM1, PDHX, ENSG00000258653, GAB2, CERT1, PDPN, CAV1, SMURF2, SPPL2A, RPA3, PDIA6,
HAPLN2, ENSG00000285589, ELOVL1, NPHP3, UAP1L1, PHAX, USP6NL, MYO6, HDGFL3, MID1IP1, FGFBP1, TMEM9B, TLE1, C1QTNF1, ERBB2, SLU7, BRD2, PRR36, RRN3, MEF2D, SIK3, ZNF442, RAN, ENSG00000273734, CNTN2,
TMT1A, USP47, TUT4, GMCL1, BBS5, BLMH, RIC8B, IQSEC1, UNC5B, U2SURP, SNAI2, CDH7, NAV1, GALNT11, APC2, OGDH, PPA2, ZNF200, RNF19B, PER2, TBCEL, ZNF521, RELA, TACC2, AK6,
FYRD1, GGA3, HHATL, MAN2A1, H2AX, SYT7, CRYM, TSKU, TMEM132D, PCDHGC4, ARPP21, ZBTB6, ZMYM4, HTT, SATB2, SIAE, SLC4A8, KCNS1, TCF4, C17orf75, NALCN, MYO5A, DPY19L2, HAPSTR1, FBN3,
CCDC59, RPS3, ATP9B, NUMB, BAZ1A, GOLGA5, KLHL32, PSMG2, LZTS3, USP46, PRKD3, BTBD10, ADAM19, MNAT1, ENSG00000288640, COL6A3, EFEMP1, OXSR1, PRDM2, SLC35E3, TPGS2, SLC71A1, DPY19L3, WNT2B, GAS7,
TANGO6, FAM32A, MAPK1, MMP3, NRROS, NELL1, VEGFC, AUTS2, HIBADH, ATP6V0E1, TRAF3IP2, TFAM, ALDH6A1, MINK1, YPEL5, C17orf58, ERC1, GRB2, ZNF629, MAZ, RTF2, PTEN, MAP4K4, PDLIM5, ABR,
TUBGCP2, ATRNL1, DHX35, USP3, JPH1, MMUT, CDC27, NDUFV2, CORO1B, MTREX, DPP8, RAPGEF5, RFC1, PTER, ITGA11, UQCRC2, CNKSR2, SF3B6, THAP4, GPAA1, MLLT3, PTPRT, SLC16A7, NIPSNAP3B, CCDC71L,
CDC16, PCDHA7, TRAFD1, RAB3IP, LRRK2, GPATCH11, EML3, SALL4, LIMCH1, DLGAP4, DEPDC5, FAM193A, CTTNBP2NL, SFI1, ENSG00000260537, ZKSCAN8, ENSG00000285708, KIF16B, MAP2K6, N4BP2, FANCL, KCND2, CILK1, OSTM1, DYNC1I1,
MYO18B, TAF10, TCF7L2, PTPRM, HOXC10, WHR1, CDYL, USF2, MINAR1, UBE2B, LANCL3, WDPCP, SEC63, MAP10, DRAM2, DIRAS2, SKIDA1, MBP, PRKAR2A, RPS6KA5, RYR2, AGL, ZMYM5, ATG4C, PARP12,
SLC44A5, ZKSCAN3, ADAMTS5, RAB31, RNF145, WNK3, LDB2, RNGTT, GATAD2B, MAGI2, MTARC1, FAM20C, USP8, DCUN1D5, KIFAP3, SDHAF4, IFIT1, LINS1, CGNL1, UGCG, MYO9A, KATNAL1, ITPR3, BSN, ENAH,
CCDC90B, DLG2, DDIT4, NIPA2, MSANTD4, KAT2B, DLGAP5, THNSL1, RBM28, VAC14, PLCL1, FAM117B, PHKG2, UEVLD, OPA1, EXOC4, TRPC5, WASHC2A, HOXA1, DAPK1, SLITRK5, GOLGA8A, MAP7D2, GPR161, MTX2,
ZNF865, GRN, ATP9A, HOXC11, TULP2, KIF5C, NUDT12, FMN1, DIP2B, ATP8B1, CCDC88C, UBE2J1, PIK3R3, ATAD5, DBR1, CEP85L, GBA1, SLC12A5, EMP2, KCTD16, EIF3A, CLDN3, DST, HGS, THRB,
AASDHPPT, INPP4B, COX18, CWC15, SMURF1, NFS1, BICC1, PDPK1, GOLGA2, YTHDC2, AGBL4, CDK20, DENND5A, LIMS1, APC, NAA35, LYPD5, TMEM44, IGFBP3, MRPL12, ADAM17, WNK1, UNC80, RHOG, ALMS1,
NRBF2, CEP57, ENSG00000289685, ENSG00000288894, MRPL45, BCOR, MEGF9, SMARCC1, ABCC4, ZFHX2, ENSG00000286098, NRXN2, WIPI2, KIAA1614, VPS50, FOXP2, PREB, NDUFS4, RANBP3, ZIC2, DLST, CEP290, GNB4, FHOD1, UBR1,
WDR17, SMC2, TBC1D24, FMNL3, PHGDH, SLC22A15, WAPL, SEC24B, NXPH1, POLE2, HACL1, SRGAP1, RSC1A1, WIF1, OLFM3, PPP6R1, SLC6A1, SPECC1, VPS13C, REXO1, BIRC3, GLI3, ENSG00000285245, THOC2, GPAT3,
ENSG00000288914, RPL22L1, ZNF655, FASTKD2, MED10, SKIC2, TAF9B, ZNF471, RFFL, PRKG1, PTPRB, MAPKAPK5, ZNF146, DCAF4, UCHL3, USO1, LRATD2, HK1, RANGAP1, NMT1, UBA1, MORF4L1, PLTP, PRPF38A, SCD,
VPS54, MFF, GPBP1L1, MARCKS, CSTPP1, SHROOM4, RALGAPA2, PHF24, CLIP1, LRRC9, YLPM1, USP14, PAWR, HHIP, HFM1, PCDHA5, PSMD7, MARCHF4, ENSG00000282278, ENSG00000264324, PCDHGC3, DTL, MCUR1, HNRNPD, NAP1L2,
THUMPD2, CLDN5, ARNT2, MAP7D3

Targets supported by HITS-CLIP, Luciferase Reporter Assay (1):
EDN1

Targets supported by HITS-CLIP, Luciferase Reporter Assay, PAR-CLIP (1):
- TET2 (tet methylcytosine dioxygenase 2)

Targets supported by HITS-CLIP, Luciferase Reporter Assay, PAR-CLIP, TRAP, qCLASH (1):
MYC

Targets supported by HITS-CLIP, PAR-CLIP (1427):
AAK1, AARS1, ABCD1, ABCF1, ABCF2, ABHD10, ABHD13, ABHD17B, ABHD2, ABL2, ABRAXAS2, ACBD3, ACSL4, ACTB, ACTN1, ACTN4, ACVR2A, ACVR2B, ADAM22, ADAM9, ADD1, ADGRG6, ADGRL2, ADIPOR2, ADM,
ADNP, ADPGK, ADSS2, AFDN, AFF1, AFF4, AFTPH, AGAP1, AGK, AGO1, AGO2, AGO3, AGPAT3, AGPS, AHCTF1, AHCY, AHCYL1, AKAP10, AKAP11, AKAP5, AKT2, AKT3, ALCAM, ALG12, ALG13,
AMFR, AMIGO2, AMOTL1, ANAPC16, ANAPC7, ANK2, ANKHD1-EIF4EBP3, ANKIB1, ANKRD11, ANKRD13A, ANKRD13C, ANKRD17, ANKRD27, ANKRD28, ANKRD40, ANKRD44, ANKRD52, ANLN, ANP32A, ANXA11, ANXA2, ANXA5, ANXA6, AP1G1, AP1G2,
AP2B1, AP2M1, AP3D1, AP3M1, APEH, APH1A, API5, APLP2, APP, APTX, AR, ARCN1, ARF1, ARFGEF1, ARFIP2, ARHGAP17, ARHGAP19, ARHGAP5, ARID1A, ARID2, ARID4B, ARIH2, ARK2N, ARL1, ARL4C,
ARL6IP1, ARLN, ARMC10, ARMC8, ARPC1A, ARPC2, ARPC5, ASAP2, ASCC2, ASCC3, ASH1L, ASMTL, ASXL2, ATF2, ATF7, ATG13, ATL2, ATL3, ATM, ATN1, ATP1B1, ATP2A2, ATP2C1, ATP5F1A, ATP6AP1,
ATP6V1A, ATP6V1B2, ATP6V1C1, ATP7A, ATP8A1, ATPSCKMT, ATR, ATRX, ATXN1L, ATXN2L, AZI2, BABAM2, BACH1, BAG5, BAG6, BAHD1, BAZ2A, BBX, BCAR3, BCL11A, BCL2L1, BCL9L, BCLAF1, BDP1, BHLHE22,
BHLHE40, BIRC2, BIRC6, BLM, BLTP1, BLTP2, BLTP3B, BMI1, BMP2K, BMP8A, BPNT2, BPTF, BRCA2, BRD10, BRPF3, BRWD1, BTBD7, BUB1, BZW1, C6orf62, C9orf72, CAAP1, CAB39, CABIN1, CACNA1H,
CAD, CALCRL, CALM1, CALM3, CALR, CALU, CAMSAP1, CAMSAP2, CAMTA2, CAND1, CANT1, CANX, CAPN2, CAPRIN1, CAPZB, CASZ1, CBL, CBLL1, CC2D1A, CCDC6, CCDC85C, CCDC88A, CCNB1, CCND1, CCNE1,
CCNG1, CCNI, CCNT1, CCNY, CCP110, CCT4, CCT8, CD59, CD68, CDC20, CDC50A, CDCP1, CDH1, CDK2AP1, CDK6, CDK8, CDKN2AIP, CDYL2, CEBPB, CELF1, CELF2, CELSR3, CENPF, CENPL, CEP104,
CEP20, CEP350, CEP55, CEP95, CEP97, CHAC1, CHCHD4, CHD1, CHD4, CHD9, CHIC1, CHMP2B, CHRAC1, CHST15, CHTF8, CHTOP, CINP, CIPC, CKAP5, CLIC4, CLINT1, CLIP3, CLPB, CLTC, CMC2,
CMIP, CNBP, CNIH1, CNOT1, CNOT11, CNOT3, CNOT4, CNTNAP1, COL5A1, COPB1, COPE, COPG2, COPS2, COPS3, COPS4, COX10, COX15, CPEB3, CPEB4, CPLANE1, CPNE3, CREB1, CREBBP, CREBL2, CREBRF,
CRIM1, CRKL, CRTC3, CRY2, CRYZ, CS, CSE1L, CSNK1A1, CSNK1D, CSNK1G2, CSNK1G3, CSNK2A1, CSTF1, CSTF2T, CTDNEP1, CTNNB1, CTNND2, CTSA, CUL1, CUZD1, CYFIP2, CYRIB, CYTH3, DAB2, DARS2,
DAXX, DAZAP2, DCAF1, DCAF10, DCBLD2, DCP2, DCTN4, DCUN1D1, DDB1, DDI2, DDOST, DDX24, DDX39A, DDX3X, DDX3Y, DDX42, DDX5, DDX6, DEDD, DEGS1, DENND4A, DENND6A, DESI1, DGKH, DHCR24,
DHDDS, DHPS, DHX30, DHX32, DHX40, DHX57, DICER1, DIS3, DIS3L, DIXDC1, DKK1, DLAT, DLG5, DLGAP1, DLX1, DMXL1, DMXL2, DNA2, DNAJA1, DNAJA2, DNAJB14, DNAJC7, DNMT1, DNTTIP2, DPF2,
DPY19L1, DPYSL2, DSC2, DSG2, DUSP8, DVL3, DYNC1H1, DYNC1LI2, DYNLL2, DYRK1A, DYRK2, E2F3, ECHS1, ECPAS, EDC4, EDEM3, EDRF1, EEA1, EEF1AKMT2, EFCAB14, EGFL8, EGFR, EHMT1, EI24, EIF1AX,
EIF2A, EIF3B, EIF4A2, EIF4A3, EIF4G1, EIF4G2, EIF5A2, EIF6, ELAVL2, ELF1, ELF2, ELOVL5, ELOVL6, EMSY, ENO1, ENSG00000257390, ENSG00000284292, EP300, EPC1, EPCAM, EPS15, EPS8, ERGIC2, ESD, ESF1,
ETNK1, ETS2, ETV1, ETV3, ETV5, EWSR1, EXOC5, EXOSC10, EXT2, EZH2, F2RL1, FADS2, FAM120A, FAM120C, FAM135A, FAM168B, FAM20B, FAM217B, FAM222B, FAM78A, FAR1, FARSB, FASN, FASTKD4, FASTKD5,
FAT1, FAT4, FBN1, FBN2, FBXO11, FBXO21, FBXO22, FBXO28, FBXO38, FBXO45, FBXO7, FBXW11, FBXW2, FBXW7, FBXW8, FGFR1OP2, FH, FKTN, FLCN, FLNA, FLNB, FLOT1, FLVCR1, FMNL2, FN1,
FNBP1L, FNDC3A, FNDC3B, FNIP1, FNTB, FOSL2, FOXJ3, FOXN2, FOXP1, FRA10AC1, FRS2, FRYL, FSCN1, FSTL1, FUBP1, FUS, FUT8, FYN, FZD3, G3BP1, G6PD, GAA, GAB1, GALNT1, GALNT10,
GALNT7, GALNTL6, GAN, GATA3, GBA2, GBF1, GFM2, GIGYF1, GJA1, GLCCI1, GLE1, GLS, GMFB, GNAI3, GNB1, GNB2, GNL3, GNPTAB, GOLGA4, GOPC, GPATCH2L, GPATCH8, GPD2, GPN2, GPR157,
GPRC5A, GPX7, GRK2, GRWD1, GSK3B, GSKIP, GSTO2, GTF2B, GTF2E1, GTF2F1, GTF3C4, GTPBP10, GTSF1, GUF1, HADHB, HAT1, HBP1, HCFC1, HCFC2, HDAC11, HDAC4, HDIP1, HEATR5A, HEATR6, HELB,
HERC1, HERPUD1, HIF1A, HIF1AN, HIP1, HIPK2, HIPK3, HIVEP2, HMGB2, HMGCS1, HNRNPC, HNRNPF, HNRNPK, HSPA4, HSPA9, HSPD1, HSPG2, HSPH1, HUWE1, HYCC2, HYOU1, IDE, IER5, IFFO2, IFI30,
IFRD2, IFT57, IGF1R, ILF3, ING2, ING3, INIP, INO80, INO80D, INSIG1, INSR, INTS2, IPO11, IPO5, IPO7, IPO9, IQCB1, IQSEC2, ITGA6, ITGB7, ITPR2, ITPRID2, ITPRIP, ITSN2, JADE1,
JAK2, JOSD1, JUP, KANSL1, KANSL1L, KAT6A, KBTBD2, KBTBD6, KBTBD7, KCNH5, KCNJ2, KCTD15, KDF1, KDM2A, KDM3B, KDM6B, KIAA0319L, KIAA1586, KIF18A, KIF18B, KIF2A, KIF5B, KIRREL1, KLF3, KLHDC10,
KLHL24, KLHL28, KLHL5, KMT2A, KMT2C, KMT2D, KMT2E, KPNA3, KPNB1, KRAS, KRR1, KRT7, KSR1, KTI12, KTN1, LAMA3, LAMB3, LAMP1, LAMP2, LATS1, LATS2, LBR, LCOR, LDHA, LDLR,
LEMD3, LGALSL, LGMN, LIN52, LIN7C, LIN9, LMBR1, LMBRD1, LMBRD2, LMNB2, LMO4, LMTK2, LOC114841035, LOC128125822, LPGAT1, LRFN4, LRIG3, LRP12, LRP8, LRPPRC, LRRC57, LRRC58, LRRC8A, LRRC8B, LRRC8D,
LTAP1, LUZP1, M6PR, MACROH2A1, MADD, MAP1B, MAP3K2, MAP3K20, MAP4, MAP4K3, MAP4K5, MAP7, MAPK14, MAPK1IP1L, MAPK6, MAPK9, MARCHF5, MARCHF6, MARK3, MARVELD2, MAT2B, MAX, MBD5, MBD6, MBNL1,
MBNL2, MBTD1, MCFD2, MCM5, MCMBP, MED1, MED12, MED13, MED13L, MEF2A, MET, METAP2, METTL14, METTL2A, METTL2B, MFN2, MGA, MGAT5, MICALL1, MID1, MIDN, MIER1, MIER3, MIGA1, MINDY2,
MKI67, MKNK2, MKRN2, MLLT1, MLLT10, MLXIP, MMADHC, MMS19, MMS22L, MOB3A, MORF4L2, MPRIP, MPZL1, MRGBP, MRPL42, MRPL58, MRPS16, MRPS35, MSH6, MSI2, MT-ND2, MT2A, MTA2, MTCL2, MTFR1L,
MTMR9, MTPN, MXI1, MYCBP2, MYO10, MYOF, NAA25, NAA50, NAB1, NACC1, NAGPA, NAMPT, NAP1L1, NAP1L4, NAPA, NARS1, NAXD, NBEAL2, NCEH1, NCK1, NCKAP1, NCOA4, NCOA6, NCOR2, NDRG1,
NDUFAF3, NDUFAF6, NDUFB10, NDUFS1, NECTIN3, NEDD4, NEDD4L, NEK7, NEK9, NELFCD, NEMF, NEO1, NET1, NF1, NFAT5, NFIA, NFIB, NFKBIZ, NFYB, NHLRC2, NIBAN2, NIN, NIPBL, NKRF, NLGN1,
NLGN2, NLN, NOL4L, NOL9, NONO, NOP2, NOP56, NOTCH1, NPAT, NPLOC4, NPM1, NPTX1, NR1D1, NR1D2, NR2C2, NR3C1, NR4A2, NRAS, NRBP1, NRXN3, NSD1, NSD3, NSMAF, NT5DC3, NTRK2,
NUDT21, NUDT9, NUFIP2, NUP153, NUP155, NUP188, NUP205, NUP210, NUP62, NUP98, OBI1, OBSCN, OCIAD1, OCRL, OGFRL1, OGT, ONECUT2, OSBPL8, OSBPL9, OSER1, OSGIN2, PABIR2, PABPC3, PABPC4, PAFAH1B1,
PAFAH1B2, PAG1, PAIP2, PANK3, PAPOLA, PAPOLG, PAPSS1, PATL1, PBRM1, PBX2, PCBP1, PCBP2, PCDH19, PCM1, PCMTD1, PCNA, PCNX1, PCNX3, PCTP, PDCD6, PDE8A, PDIA5, PDS5B, PDZD8, PEG10,
PFN2, PGGT1B, PHB2, PHC3, PHF12, PHF6, PHTF1, PI4KA, PICALM, PIGG, PIGM, PIK3CA, PIK3R1, PIM3, PIP5K1C, PIR, PKN2, PKP4, PLEC, PLEKHA5, PLEKHA6, PLOD2, PLRG1, PLXNA1, PLXNB2,
PMEPA1, PNISR, PNPLA6, PNRC1, PNRC2, PODXL, POFUT1, POGK, POGZ, POLE, POLR1A, POLR1B, POLR2B, POU2F1, PPID, PPIF, PPIL1, PPIP5K2, PPM1A, PPP1CC, PPP1R10, PPP1R12B, PPP1R12C, PPP1R9A, PPP2CA,
PPP3CB, PPP3R1, PPP4R2, PPP4R3A, PPP4R3B, PPP6C, PPP6R3, PPRC1, PPT1, PPTC7, PPWD1, PRC1, PRDM4, PRELID3B, PREPL, PRICKLE1, PRICKLE2, PRKAA1, PRKAB2, PRKDC, PRPF31, PRPF38B, PRPF40A, PRPF8, PRR14L,
PRRC2A, PRRC2C, PRXL2C, PSMA2, PSMA3, PSMB3, PSMC4, PSMD1, PSMD10, PSMD2, PSME4, PSMF1, PTAR1, PTBP3, PTDSS1, PTHLH, PTPN11, PTPN12, PTPN13, PTPRJ, PTPRK, PUM1, PUM3, PURB, PVR,
PWP1, PWWP2A, PYCR2, QKI, QRICH1, QSER1, RAB11FIP2, RAB22A, RAB30, RAB3GAP2, RAB5A, RAB8A, RABGAP1L, RAC1, RAD1, RAD23B, RAE1, RALY, RANBP2, RAP2C, RAPGEF2, RASA1, RASAL2, RB1CC1, RBBP5,
RBBP7, RBM12, RBM12B, RBM14, RBM18, RBM25, RBM48, RBSN, RC3H1, RDH11, REEP3, REL, RELCH, RESF1, RETSAT, REV3L, RFTN1, RFX7, RGL1, RGMB, RHOB, RHOBTB1, RHOU, RIC1, RICTOR,
RIF1, RIN2, RINT1, RIT1, RLF, RLIM, RMND5A, RMND5B, RNF11, RNF13, RNF19A, RNF213, RNF217, RNF40, RO60, ROCK2, RORA, RPAP2, RPL38, RPL5, RPN2, RPRD1A, RPS21, RPS5, RPS8,
RRAGA, RREB1, RRM1, RSPRY1, RSRC2, RTF1, RTRAF, RUSC1, RXRA, RYBP, S100PBP, SACM1L, SACS, SAMD4B, SAMD8, SAP30L, SBNO1, SC5D, SCAF11, SCAF4, SCAF8, SCAMP1, SCAMP3, SCARB2, SCO1,
SCYL2, SDR16C5, SEC16A, SEC24A, SEC61G, SECISBP2L, SEL1L, SELENOS, SEMA4C, SEMA6A, SEMA7A, SENP1, SEPTIN2, SEPTIN6, SERINC1, SERPINB1, SESN3, SET, SETD1A, SETD5, SETX, SF3A1, SF3A2, SF3B4, SGK1,
SGMS1, SGMS2, SGO2, SH2B3, SH3BP4, SH3GL1, SH3GLB1, SH3PXD2A, SHC1, SHOC2, SIAH2, SIK2, SIN3A, SIPA1L1, SKP1, SLAIN2, SLC12A2, SLC16A1, SLC17A5, SLC1A1, SLC1A2, SLC25A5, SLC2A1, SLC30A1, SLC30A7,
SLC30A8, SLC30A9, SLC35E1, SLC38A1, SLC38A2, SLC45A4, SLC4A7, SLC5A3, SLC6A8, SLC7A5, SLF2, SLK, SLMAP, SMARCA5, SMARCAD1, SMARCC2, SMC4, SMC6, SMCHD1, SMG1, SMG7, SMG8, SMIM14, SMIM33, SMNDC1,
SNAP29, SNRNP200, SNRPD1, SNW1, SNX16, SNX4, SOCS4, SOCS5, SOCS7, SOD1, SON, SOX5, SP1, SPAG9, SPART, SPIN1, SPIN4, SPOP, SPPL3, SPRED2, SPRY1, SPTBN1, SPTBN2, SPTSSA, SPTSSB,
SRCAP, SREK1, SRF, SRGN, SRPRA, SRRM2, SRSF1, SSR3, ST6GAL1, ST7, STAG1, STAM, STAU1, STIL, STK24, STK38, STK38L, STK4, STOM, STOML2, STRBP, STRN, STT3B, STYX, SUB1,
SUCLG1, SUCO, SUGT1, SUPT16H, SYNCRIP, SYNE2, SYT1, SYT4, TAF1, TAF5L, TAF6, TAGLN2, TANC2, TAOK1, TAOK3, TAPT1, TASOR2, TATDN3, TBC1D10B, TBC1D15, TBC1D9, TBC1D9B, TBL1XR1, TBL2, TCEA1,
TCERG1, TCF12, TCFL5, TCP1, TEAD1, TECPR2, TET3, TFAP2A, TFPI, TFRC, TGFBR2, THBS1, TIA1, TIAL1, TLE5, TLN1, TLR10, TM9SF3, TMED10, TMED4, TMED5, TMED7, TMEM126A, TMEM127, TMEM131L,
TMEM168, TMEM181, TMEM185B, TMEM209, TMEM248, TMEM33, TMEM59, TMEM9, TNC, TNFRSF10B, TNPO1, TNPO2, TNRC6B, TNRC6C, TOB1, TOMM5, TOMM70, TOPORS, TPBG, TPP1, TPRG1L, TPT1, TPX2, TRA2B, TRAK1,
TRAPPC2L, TRIB1, TRIP12, TRIP13, TRMT13, TRMT5, TRPS1, TRRAP, TSC2, TSC22D2, TSG101, TSPAN17, TSPYL4, TSPYL5, TTI1, TTYH3, TUBA1B, TUBB, TUBGCP3, TULP4, TXLNA, TXN2, TXNDC11, TXNIP, TYW5,
U2AF2, UBAC2, UBAP1, UBAP2, UBAP2L, UBC, UBE2C, UBE2H, UBE2V2, UBE2Z, UBE3A, UBE3C, UBE4A, UBQLN1, UBQLN2, UBQLN4, UBR3, UBR4, UBR5, UBR7, UBTF, UGDH, UGP2, UMPS, UNKL,
UPF1, USF1, USF3, USP1, USP2, USP22, USP28, USP31, USP33, USP34, USP38, UTY, VANGL1, VAV2, VCAN, VCP, VEZT, VIM, VIRMA, VLDLR, VMP1, VPS41, VPS53, VTI1B, WAC,
WARS1, WASF1, WASL, WBP2, WDFY3, WDR33, WDR36, WDR45B, WDR47, WDR6, WEE1, WLS, WTAP, WWP1, XPNPEP1, XPO1, XPO5, XPO7, XPOT, XRCC5, XRN1, YAP1, YDJC, YES1, YIPF5,
YME1L1, YOD1, YTHDF3, YWHAB, YWHAG, YWHAQ, YY1, ZBED3, ZBTB10, ZBTB11, ZBTB20, ZBTB34, ZBTB37, ZBTB39, ZBTB4, ZBTB41, ZBTB44, ZBTB7B, ZC3H12C, ZC3H13, ZC3H14, ZC3H15, ZC3H7A, ZCCHC14, ZCCHC3,
ZCCHC9, ZDHHC5, ZFAND5, ZFC3H1, ZFHX3, ZFP36, ZFP36L1, ZFP91, ZFR, ZFX, ZFYVE16, ZFYVE21, ZHX1, ZKSCAN1, ZMIZ1, ZMYM2, ZMYM3, ZMYND8, ZNF106, ZNF107, ZNF121, ZNF148, ZNF160, ZNF207, ZNF292,
ZNF304, ZNF367, ZNF41, ZNF451, ZNF462, ZNF484, ZNF507, ZNF510, ZNF532, ZNF570, ZNF609, ZNF616, ZNF624, ZNF626, ZNF638, ZNF644, ZNF652, ZNF654, ZNF664, ZNF721, ZNF804A, ZNHIT1, ZNRF2, ZNRF3, ZRANB2,
ZXDB, ZZZ3

Targets supported by HITS-CLIP, PAR-CLIP, Western Blot, qPCR (1):
- ABCA1 (ATP binding cassette subfamily A member 1)

Targets supported by HITS-CLIP, PAR-CLIP, qCLASH (8):
EPRS1 PNMA1 PIM1 KCMF1 SMIM13 PABPC1 RBM27 MT-ATP6

Targets supported by HITS-CLIP, Western Blot (1):
NCOA1

Targets supported by HITS-CLIP, Western Blot, qPCR (3):
- IRS2 (insulin receptor substrate 2)
- NCOA3 (nuclear receptor coactivator 3)
- NRIP1 (nuclear receptor interacting protein 1)

Targets supported by HITS-CLIP, qCLASH (10):
- SDHA (succinate dehydrogenase complex flavoprotein subunit A)
- MT-CO3 (mitochondrially encoded cytochrome c oxidase III)
- CERK (ceramide kinase)
- VPS13D (vacuolar protein sorting 13 homolog D)
- SEC61A1 (SEC61 translocon subunit alpha 1)
- DDHD1 (DDHD domain containing 1)
- PGM1 (phosphoglucomutase 1)
- WDHD1 (WD repeat and HMG-box DNA binding protein 1)
- UBN2 (ubinuclein 2)
- CFL2 (cofilin 2)

Targets supported by PAR-CLIP (854):
ABHD14B, ABHD18, ACADS, ACE, ACKR3, ACTR1A, ACTR8, ADAMTS2, ADGRE5, ADSS1, AEN, AFF2, AHNAK, AHRR, AICDA, AIRIM, AK1, AKAP8, ALDH3B1, ALDOC, ALG11, AMD1, AMOTL2, ANAPC11, ANGPTL4,
ANKLE2, ANKRD29, ANKRD33B, AP1M2, APCDD1, APOL6, AQP3, AREL1, ARF3, ARF5, ARHGDIA, ARHGDIB, ARHGEF2, ARIH1, ARMCX2, ARRB1, ARRDC3, ARRDC4, ASB8, ATAD3A, ATF3, ATG9A, ATOSA, ATP1A1, ATP6V0B,
ATP6V0D1, ATXN1, AUNIP, AZIN1, B4GALNT4, B4GALT5, BAP1, BEND4, BLTP3A, BLZF1, BNC2, BRD4, BSG, BTBD2, BTBD9, BTF3, BTN2A1, BUD31, C11orf58, C19orf12, C1orf174, C1orf198, C2orf68, C2orf76, C5orf34,
C5orf46, C9orf78, CACUL1, CAMKK2, CASP3, CASP6, CASP8AP2, CAST, CBFA2T2, CBFB, CBX3, CBX4, CBX6, CCDC124, CCDC126, CCDC92, CCN1, CCNE2, CCNL2, CCR3, CCT3, CD200R1, CD274, CD74, CDC25B,
CDC42EP3, CDCA4, CDH24, CDH3, CDK19, CDK4, CDKN1A, CDKN1B, CDKN3, CDS2, CENPB, CENPN, CENPQ, CEP43, CFL1, CGRRF1, CHAMP1, CHD6, CHMP5, CHRNA10, CHRNE, CITED4, CKAP4, CLDN12, CLDN4,
CLDND1, CLEC16A, CLEC20A, CLPP, CLPX, CLSPN, CLUH, CMPK1, CMTM8, CMYA5, CNNM4, CNOT9, CNPPD1, CNST, CNTLN, COA7, COG3, COL19A1, COLGALT1, COMMD9, COMT, COPS6, COPS7B, COPZ1, COX7A2,
COX7B, CPNE1, CRAMP1, CRAT, CRK, CSK, CSMD2, CTNNA1, CTR9, CUEDC1, CXADR, CXXC1, CYB5A, CYB5R3, CYTH1, DAD1, DAZAP1, DBI, DCAF13, DCAF5, DCAF8L2, DCDC1, DDAH1, DDX11, DDX27,
DDX54, DECR2, DENND4B, DENND4C, DERL2, DGCR2, DGKZ, DHRS3, DHX33, DIAPH1, DIAPH2, DLG1, DOCK8, DOK4, DOLPP1, DPH2, DPPA4, DPY19L4, DTX3L, DUSP23, DXO, DYNLRB1, DYNLT3, E2F8, ECSIT,
EEF1E1, EEF2, EFR3A, EHD4, EHMT2, EIF2AK3, EIF4A1, EIF5A, EIF5AL1, ELF3, ELF4, ELMO2, ELP4, EMC3, EME1, ENOPH1, ENPP5, ENSA, ENSG00000250644, EPHX1, EPM2AIP1, EPS8L2, ERBB3, ERCC2, ERF,
ERGIC1, ERH, ERVK3-1, ESRRA, ETF1, EXOG, EXOSC4, FAH, FAM111B, FBXL6, FBXO3, FBXO31, FBXO33, FCF1, FHIP1A, FITM2, FKBP1A, FLI1, FMR1, FOXB1, FOXK1, FOXM1, FTH1, FUCA1, FUNDC1,
FYCO1, FYTTD1, FZD5, G3BP2, G6PC3, GABPA, GANAB, GAPDH, GAPT, GAS1, GATA6, GCLM, GCM2, GCN1, GDA, GDI2, GET3, GGA1, GHR, GID4, GINS2, GIT1, GLRX3, GM2A, GNL3L,
GNPDA1, GORASP2, GOSR1, GPC1, GPR65, GRAMD1B, GRIA4, GRID2, GRPEL2, GRSF1, GSTCD, GSTK1, GTF2H4, GTF3C5, GXYLT1, H1-2, H2BC15, H2BC3, H4C16, HASPIN, HAX1, HDAC6, HDGF, HEG1, HELZ2,
HEMK1, HINT1, HK2, HLA-B, HLCS, HM13, HMBOX1, HMGA1, HNRNPDL, HNRNPH3, HNRNPUL1, HPRT1, HROB, HSD17B10, HSP90AA1, HSP90AB1, HYCC1, IDH1, IFI44L, IFNAR2, IFT38, IGF2BP1, IGF2BP2, IL6R, ILF2,
ILK, IMPDH2, INKA2, INPP1, IP6K1, IP6K2, IQUB, IRF1, IRF2, IRF8, ISCA1, ISOC2, ITGA3, ITGB1, IZUMO1R, JADE3, JAGN1, JMJD1C, KBTBD8, KCNIP3, KCNJ14, KCNMB1, KCTD13, KDELR2, KHDRBS1,
KHSRP, KICS2, KIF1C, KIF23, KIF2C, KLC2, KLF10, KLF16, KLHL11, KLHL21, KPNA2, KRIT1, KSR2, LACTB2, LAMTOR1, LASP1, LCLAT1, LDOC1, LEFTY2, LENG8, LGALS8, LHX4, LIG4, LIMK1, LITAF,
LMNA, LRCH1, LRCH3, LRP5, LRRC1, LRRC40, LRRC61, LRSAM1, LSG1, LSM4, LTA4H, LTBR, MAB21L1, MACIR, MAD2L1BP, MAK16, MANBAL, MAPRE2, MARS2, MATK, MAVS, MBD4, MCM2, MCM7, MCOLN2,
MDC1, MEA1, MEAF6, MECP2, MED25, MEGF8, MEI1, MEIS3, METTL16, METTL9, MEX3A, MFAP3, MICB, MOSMO, MRPL34, MRPL39, MRPL49, MRPS18B, MRPS25, MRPS7, MSANTD3, MSMP, MT-CO2, MT-CYB, MT-ND3,
MT-ND4, MTCH1, MTF1, MTFR2, MTPAP, MTX3, MUC13, MXD1, MXD4, MYCBP, MYD88, MYH14, MYLK3, MYO9B, MYRF, NAA10, NCAPG, NCBP3, NCSTN, NDC1, NDUFA11, NDUFA12, NDUFA2, NDUFB8, NDUFC1,
NDUFS3, NELFB, NF2, NFIC, NFKB1, NKAPD1, NME1-NME2, NME6, NME7, NOA1, NOB1, NOC2L, NOL6, NOL7, NOMO3, NR1H2, NSFL1C, NUDCD1, NUDT19, NUP50, NUP58, NUSAP1, NXF1, NXPE3, OASL,
OAZ1, OGA, OS9, OSBPL10, OTUD3, OTUD4, OXSM, PABPN1, PACC1, PALM2, PARD3B, PARD6B, PARP1, PARP9, PATJ, PAX9, PCDHB8, PCGF5, PCIF1, PCLAF, PCNX4, PDCL, PDE6D, PDLIM1, PDPR,
PELO, PER1, PEX13, PEX19, PEX5, PFAS, PFKM, PGBD4, PGD, PGS1, PIEZO1, PIGBOS1, PIK3C2A, PIP5K1A, PLA2G15, PLAG1, PLCG1, PLCG2, PLCXD2, PLD2, PLEKHA3, PLEKHO1, PLPP3, PMAIP1, POLD1,
POLE3, POLR2A, POLR2C, POLR3G, POM121, POSTN, PPFIA1, PPIE, PPP1R15B, PPP1R2, PPP2R2A, PRCC, PRCP, PRKAG1, PRMT1, PRPS2, PRR15L, PRUNE1, PSD4, PSKH1, PSMB1, PSMB2, PSMB6, PSMB7, PSMC3,
PSMC5, PSMD14, PSMD8, PSME3, PTBP1, PTN, PTPN22, PTPRA, PTPRC, PUF60, PYGO2, RAB1B, RACGAP1, RACK1, RAF1, RAP2B, RASGRP2, RASSF1, RASSF3, RASSF8, RBBP8, RBCK1, RBIS, RBM22, RBPJ,
RBX1, RCN2, RCOR3, REPS1, RERG, RGS1, RHEB, RIC8A, RNF111, RNF113A, RNF125, RNF139, RNF24, RNF34, RNF43, RNF44, RNF6, RPF1, RPL13, RPL19, RPL22, RPL23, RPL24, RPL27, RPL31,
RPL32, RPL35A, RPL37A, RPL6, RPRD2, RPS2, RPS7, RRAGB, RRAGD, RTN4, RUFY2, RUNX1, RUSC2, RUSF1, RXFP1, RXRB, S1PR1, S1PR3, SAFB, SAMSN1, SART3, SAT1, SATB1, SBK1, SCIN,
SCRIB, SDF2, SDF4, SEC22A, SELENOF, SELENON, SEMA3A, SEMA3F, SENP5, SERTAD2, SETD7, SF1, SGK3, SHARPIN, SHMT2, SIX3, SLA, SLC10A3, SLC1A5, SLC20A1, SLC20A2, SLC25A12, SLC25A28, SLC25A33, SLC25A46,
SLC35A2, SLC36A1, SLC39A10, SLC39A14, SLC39A7, SLC43A1, SLC44A2, SLC5A6, SLC6A9, SLC7A1, SLC9A7, SMAD1, SMAD2, SMAP2, SMARCA4, SMARCD2, SMIM38, SNRK, SNRPB2, SNRPD2, SNRPF, SNU13, SNX27, SORBS2, SORT1,
SPATA2, SPEN, SPTY2D1, SQSTM1, SREBF1, SREK1IP1, SRSF6, SSR1, SSUH2, ST6GALNAC4, STAG2, STARD3NL, STARD4, STARD9, STAT6, STAU2, STK35, STRAP, SUPT7L, SUZ12, SYPL1, SYS1, SZRD1, TAB2, TADA1,
TADA3, TATDN2, TBC1D13, TBC1D22A, TBC1D25, TBC1D2B, TBC1D8, TBX15, TCEAL9, TCF20, TECR, TENT5A, TFCP2, TFDP1, TGS1, THOC5, TM9SF2, TMBIM6, TMC1, TMEM123, TMEM165, TMEM184C, TMEM201, TMEM222, TMEM43,
TMEM69, TMEM70, TMEM94, TMTC1, TNFAIP3, TNFRSF10A, TNFRSF10D, TNFRSF6B, TNFRSF8, TNRC6A, TOB2, TP53INP1, TPD52, TPRKB, TRAF5, TRAP1, TRIM23, TRIM32, TRIM39-RPP21, TRIM59, TRPM8, TSEN54, TSLIG1, TSLIG3A, TSLIG3B,
TSPYL1, TTC33, TTF1, TTN, TUBA1C, TUBB4B, TUFM, TUNAR, TXNL4A, TXNRD1, TYW1B, UBAC1, UBE2D3, UBE2J2, UBE2S, UBL7, UBXN1, UFSP2, UQCR11, USP19, UTP15, VARS1, VARS2, VAT1, VCL,
VDAC1, VPS4A, VTI1A, WBP1L, WDR13, WDR37, WDR77, WDR82, WRN, WWC2, XPO6, YPEL2, YPEL3, ZBTB17, ZBTB25, ZBTB33, ZBTB38, ZBTB45, ZDHHC12, ZDHHC16, ZDHHC20, ZDHHC7, ZDHHC8, ZER1, ZFAND1,
ZFP36L2, ZFP62, ZHX2, ZMAT2, ZMAT3, ZNF12, ZNF134, ZNF138, ZNF184, ZNF202, ZNF217, ZNF230, ZNF257, ZNF266, ZNF268, ZNF273, ZNF276, ZNF283, ZNF3, ZNF300, ZNF384, ZNF417, ZNF43, ZNF430, ZNF431,
ZNF473, ZNF511, ZNF518A, ZNF550, ZNF551, ZNF559, ZNF565, ZNF600, ZNF677, ZNF679, ZNF681, ZNF682, ZNF687, ZNF689, ZNF746, ZNF768, ZNF77, ZNF776, ZNF787, ZNF83, ZNF850, ZNF91, ZNF92, ZNF99, ZNFX1,
ZSWIM1, ZW10, ZWILCH, ZWINT

Targets supported by PAR-CLIP, Western Blot, qPCR (1):
NFYC

Targets supported by PAR-CLIP, qCLASH (1):
MT-CO1

Targets supported by Western Blot, qPCR (1):
CPT1A

Targets supported by qCLASH (3):
LRRK1 PDCD6-AHRR RBBP4

microRNA: hsa-miR-33a-5p
